Organism: Homo sapiens
Source: miEAA, NPInter precursor

microRNAs (1):
- hsa-mir-6766

microRNA set: PPIL6
